Gene list: PMC10042888-41467 2023 37211 MOESM6 ESM.xlsx-9 Mes Up DEG DAP DAM-Gene
Species: Homo sapiens
Database: Enrichr library Rummagene signatures
Study: PMC10042888
Set type: gene sets mined from supplementary tables of open-access papers
Resource: https://rummagene.com/

Labelled up (224):
AAAS, ABCB8, ABCB9, ABR, ACTB, AKAP17A, AKAP17BP, ANGPTL4, ARAP3, ARHGEF16, ARHGEF2, ASNS, ASPSCR1, ASXL1, ATF3, ATN1, AXL, BAIAP2L1, BAZ1B, BAZ2A, BHLHE41, BICD1, BLTP3B, BMP1, C1S,
CCNT1, CCT3, CD151, CEBPB, CEP250, CEP290, CNOT12, COQ8B, CRK, CSAD, CTDSP2, CXCL1, CXCL2, CXCL3, DCTN2, DDX11, DDX11L8, DDX12P, DDX27, DDX3X, DDX51, DDX54, DHFR, DHFR2, DLG5,
DNAJC5, DNM1L, DOCK4, DUSP6, EGR1, ENAH, ENGASE, ENO1, ENO2, ENTPD6, ERGIC3, ETV1, FASTK, FASTKD4, FNDC3B, FRMD5, FTH1, GABBR1, GAPDH, GDF15, GEMIN8, GFPT2, GPCPD1, GPRC5A, GTPBP6,
HDAC7, HM13, HNRNPA2B1, HNRNPL, HSP90B1, HSP90B2P, IER3, ILKAP, IMPDH1, INPP5K, INTS1, ITGA2, ITPR2, JAG1, JAK3, JUN, KDM6A, KLHDC10, KRABD3, KRT8, LHFPL2, LOX, LPIN3, LRP1, LTA4H,
LTBP4, LTBR, LUC7L2, MAFK, MAP3K12, MBD6, MCM7, MDM2, MICALL2, MIDN, MLXIP, MT1X, MT2A, MXRA7, MYL6, MYO1C, NAB2, NAMPT, NCOR2, NELFCD, NNMT, NOP56, NR4A1, NSFL1C, OSBPL3,
OSER1, PAN2, PBX4, PDE10A, PDIA4, PHF20, PHLDA1, PHLDA3, PHLDB1, PLCG1, PLEC, PLEKHG4, PLIN3, PLK2, PMS2, POLD2, PON2, PPP1R14C, PPP2R3B, PRPF6, PSMG3, PTGES3, PTHLH, PTPRU, PYGB,
RAN, RAP1B, RAP1BL, RAPGEF3, RARRES2, RASSF4, RBM39, RDH13, RELA, RHOC, ROBO3, RPLP0, RPLP0P6, RRBP1, RSRC2, RUSC1, S100A10, SCARB1, SCNN1A, SERPINE1, SLC15A4, SLC25A3, SLC2A1, SLC2A14, SLC2A3,
SLC38A2, SLCO4A1, SNX8, SOCS3, SPAG4, SPATS2, SRGAP1, SRRT, SRSF6, SRSF9, STAT2, STAT6, STX2, SUN1, SYAP1, TARBP2, TCF25, TENT4A, TGFBI, TGM2, TMEM120A, TNRC18, TPCN1, TPI1, TPST1,
TRAFD1, TRIB1, TRIB3, TRIM28, TRIP6, TUBA1A, TULP3, TXLNG, UBA1, UBC, UBE2Q1, UCKL1, ULK1, UPP1, UQCC1, USP42, VEGFA, VIM, WDR91, XPOT, YBX3, ZBTB38, ZFC3H1, ZYX
